cellular response to reactive oxygen species (GO:0034614)
Mus musculus, miEAA, GO Annotations indirect mature

microRNAs (144):
mmu-miR-297a-5p, mmu-miR-329-3p, mmu-miR-106a-5p, mmu-miR-669c-3p, mmu-miR-129-5p, mmu-miR-466g, mmu-miR-669e-5p, mmu-miR-876-5p, mmu-miR-669p-5p, mmu-miR-5125, mmu-miR-764-5p, mmu-miR-467f, mmu-miR-1192, mmu-miR-669m-3p, mmu-miR-669f-3p, mmu-miR-93-5p, mmu-miR-709, mmu-miR-3088-3p, mmu-miR-3065-5p, mmu-miR-219a-5p, mmu-miR-669f-5p, mmu-miR-302d-3p, mmu-miR-466i-5p, mmu-miR-182-5p, mmu-miR-188-5p,
mmu-miR-1942, mmu-miR-155-5p, mmu-miR-129-2-3p, mmu-miR-804, mmu-miR-21a-5p, mmu-miR-30a-5p, mmu-miR-3085-3p, mmu-miR-7b-5p, mmu-miR-132-3p, mmu-miR-1195, mmu-miR-466d-5p, mmu-miR-3101-5p, mmu-miR-1912-3p, mmu-miR-5135, mmu-miR-297c-5p, mmu-miR-669l-5p, mmu-miR-342-5p, mmu-miR-291a-3p, mmu-miR-199a-3p, mmu-miR-542-3p, mmu-miR-200b-3p, mmu-miR-3470b, mmu-miR-10b-5p, mmu-miR-495-3p, mmu-miR-466p-3p,
mmu-miR-3064-5p, mmu-miR-466e-3p, mmu-miR-295-3p, mmu-miR-466a-3p, mmu-miR-466f-3p, mmu-miR-20a-5p, mmu-miR-136-5p, mmu-miR-466o-3p, mmu-miR-150-5p, mmu-miR-509-5p, mmu-miR-3100-3p, mmu-miR-3097-3p, mmu-miR-3110-5p, mmu-miR-1b-5p, mmu-miR-143-3p, mmu-miR-466q, mmu-miR-26a-5p, mmu-miR-203-3p, mmu-miR-674-5p, mmu-miR-200c-3p, mmu-miR-218-5p, mmu-miR-378a-3p, mmu-miR-759, mmu-miR-15a-5p, mmu-miR-29b-1-5p,
mmu-miR-1199-5p, mmu-miR-297b-3p, mmu-miR-466i-3p, mmu-miR-297b-5p, mmu-miR-3071-5p, mmu-miR-320-3p, mmu-miR-3089-5p, mmu-miR-669a-5p, mmu-miR-10a-5p, mmu-miR-875-5p, mmu-miR-466k, mmu-miR-30c-5p, mmu-miR-672-3p, mmu-miR-101a-3p, mmu-miR-129-1-3p, mmu-miR-466l-5p, mmu-miR-717, mmu-miR-149-5p, mmu-miR-494-3p, mmu-miR-467g, mmu-miR-16-5p, mmu-miR-302b-3p, mmu-miR-195a-5p, mmu-miR-706, mmu-miR-223-3p,
mmu-miR-665-3p, mmu-miR-3082-5p, mmu-miR-362-5p, mmu-miR-124-3p, mmu-miR-342-3p, mmu-miR-362-3p, mmu-miR-125b-5p, mmu-miR-3473c, mmu-miR-431-5p, mmu-miR-466m-3p, mmu-miR-17-5p, mmu-miR-344d-3p, mmu-miR-204-5p, mmu-miR-410-3p, mmu-miR-105, mmu-miR-3087-3p, mmu-miR-339-5p, mmu-miR-466f-5p, mmu-miR-5127, mmu-miR-214-3p, mmu-miR-1197-3p, mmu-let-7b-5p, mmu-miR-340-5p, mmu-miR-466d-3p, mmu-miR-5101,
mmu-miR-30e-5p, mmu-miR-138-5p, mmu-miR-1955-3p, mmu-miR-302a-3p, mmu-miR-466n-3p, mmu-miR-692, mmu-miR-2136, mmu-miR-466c-3p, mmu-miR-433-3p, mmu-miR-5104, mmu-miR-3572-3p, mmu-miR-3473d, mmu-miR-212-3p, mmu-miR-294-3p, mmu-miR-704, mmu-miR-377-3p, mmu-miR-344e-3p, mmu-miR-466b-3p, mmu-miR-122-5p
